glomerular visceral epithelial cell migration
Homo sapiens, miEAA, miRPathDB GO Biological process mature

microRNAs (3):
hsa-miR-424-5p, hsa-miR-497-5p, hsa-miR-503-5p
